Organism: Homo sapiens
Source: Alliance of Genome Resources disease annotations
Evidence codes: IAGP association of genotype and phenotype

Associated genes (1):
- NFIA (nuclear factor I A): implicated, IAGP

Disease: NFIA-related disorder
A syndrome that has material basis in heterozygous mutation in the NFIA gene on chromosome 1p31 and that is characterized by macrocephaly, seizures, developmental delay, dysmorphic features, ventriculomegaly, and hypotonia.
Identifier: DOID:0060409
Synonyms: brain malformations with or without urinary tract defects; BRMUTD; NFIA-RELATED CONDITION
Parent terms: is a autosomal dominant disease; is a chromosomal deletion syndrome; is a Nervous System Malformations; is a Urinary Tract Abnormalities
